syndromic X-linked intellectual disability Nascimento type
Homo sapiens, Rat Genome Database disease ontology annotations

A syndromic X-linked intellectual disability characterized by intellectual disability with dysmorphic features, including large head, synophrys, prominent supraorbital ridges, almond-shaped and deep-set eyes, large ears, wide mouth, myxedematous appearance, hirsutism, abnormal hair whorls, micropenis, and onychodystrophy that has material basis in mutation in the UBE2A gene on chromosome Xq24.

Identifier: DOID:0060820
Synonyms: MRXS30; MRXSN; Nascimento form of syndromic X-linked intellectual developmental disorder; syndromic X-linked intellectual developmental disorder, Nascimento type; syndromic X-linked mental retardation 30; syndromic X-linked mental retardation, Nascimento type
Parent terms: is a syndromic X-linked intellectual disability
Evidence codes: IAGP association of genotype and phenotype

Genes annotated directly (1):
- UBE2A (ubiquitin conjugating enzyme E2 A): IAGP from ClinVar; IAGP from OMIM; IAGP from ClinVar PMID:25741868; 1 more
